# neuromedin K receptor activity

Organism: Bos taurus
Source: Gene Ontology annotations
Aspect: molecular function
Evidence codes: IEA electronic annotation

Combining with neuromedin K, the peptide Asp-Met-His-Asp-Phe-Phe-Val-Gly-Leu-Met to initiate a change in cell activity.

Genes annotated directly (1):
- TACR3 (tachykinin receptor 3): enables, IEA

Identifier: GO:0016498
Synonyms: neurokinin B receptor activity
Parent terms: is a tachykinin receptor activity
